microRNA set: histone H3-K9 acetylation (GO:0043970)
Species: Rattus norvegicus
Database: miEAA, GO Annotations indirect mature

microRNAs (1):
rno-miR-25-3p
